combined oxidative phosphorylation deficiency 34
Xenopus laevis, Alliance of Genome Resources disease annotations

A combined oxidative phosphorylation deficiency typically characterized by congenital sensorineural deafness, increased serum lactate, and hepatic and renal dysfunction that has material basis in homozygous or compound heterozygous mutation in the MRPS7 gene on chromosome 17q25.1.

Identifier: DOID:0111497
Synonyms: COXPD34; MRPS7-related condition; syndromic sensorineural deafness due to combined oxidative phosphorylation defect; syndromic sensorineural deafness due to COXPD; syndromic sensorineural hearing loss due to COXPD
Parent terms: is a autosomal recessive disease; is a combined oxidative phosphorylation deficiency
Evidence codes: IEA electronic annotation

Associated genes (2):
- mrps7.L (mitochondrial ribosomal protein S7 L homeolog): implicated via orthology, IEA based on MRPS7 (Hsa)
- mrps7.S (mitochondrial ribosomal protein S7 S homeolog): implicated via orthology, IEA based on MRPS7 (Hsa)
